GO term: insulin-like growth factor binding receptor complex
Species: Homo sapiens
Database: Gene Ontology annotations
Description: A plasma membrane-localized protein complex that binds insulin-like growth factors (IGF1 or IGF2). This class includes both signaling receptor complexes, such as the insulin-like growth factor 1 receptor (IGF1R) complex, which possesses intrinsic tyrosine kinase activity and initiates intracellular signaling cascades upon ligand binding, and non-signaling receptor complexes such as the insulin-like growth factor 2 receptor (IGF2R), which functions to sequester IGF2 and regulate its bioavailability by directing it to lysosomal degradation. These complexes regulate cell growth, proliferation, survival, and development by modulating IGF signaling.
Identifier: GO:0140308
Synonyms: IGF-binding receptor complex
Parent terms: is a plasma membrane signaling receptor complex
Aspect: cellular component
Evidence codes: IPI physical interaction

Genes annotated directly (1):
- IGF1R (insulin like growth factor 1 receptor): part of, IPI PMID:35749888
